# allantoin metabolic process (GO:0000255)

Organism: Homo sapiens
Source: miEAA, GO Annotations indirect mature

microRNAs (80):
hsa-miR-1-3p, hsa-miR-1200, hsa-miR-124-3p, hsa-miR-125a-3p, hsa-miR-1271-3p, hsa-miR-1295a, hsa-miR-1296-5p, hsa-miR-133a-3p, hsa-miR-147a, hsa-miR-16-5p, hsa-miR-186-5p, hsa-miR-1914-5p, hsa-miR-193b-3p, hsa-miR-196a-5p, hsa-miR-1976, hsa-miR-21-5p, hsa-miR-214-5p, hsa-miR-23a-5p, hsa-miR-23b-5p, hsa-miR-24-3p, hsa-miR-26b-5p, hsa-miR-3116, hsa-miR-3148, hsa-miR-3176, hsa-miR-335-5p,
hsa-miR-34a-5p, hsa-miR-3663-5p, hsa-miR-375-3p, hsa-miR-3922-3p, hsa-miR-3934-5p, hsa-miR-4279, hsa-miR-4284, hsa-miR-4324, hsa-miR-4421, hsa-miR-4438, hsa-miR-4454, hsa-miR-4477b, hsa-miR-4485-5p, hsa-miR-4504, hsa-miR-4537, hsa-miR-4722-3p, hsa-miR-4797-5p, hsa-miR-498-5p, hsa-miR-5010-3p, hsa-miR-5089-5p, hsa-miR-542-3p, hsa-miR-544b, hsa-miR-550a-3-5p, hsa-miR-550a-5p, hsa-miR-550b-2-5p,
hsa-miR-5571-5p, hsa-miR-5699-3p, hsa-miR-574-5p, hsa-miR-6131, hsa-miR-619-5p, hsa-miR-6504-3p, hsa-miR-6506-5p, hsa-miR-651-3p, hsa-miR-6514-3p, hsa-miR-660-3p, hsa-miR-661, hsa-miR-6727-3p, hsa-miR-6729-3p, hsa-miR-6746-3p, hsa-miR-6747-3p, hsa-miR-6752-3p, hsa-miR-6791-3p, hsa-miR-6811-3p, hsa-miR-6818-5p, hsa-miR-6829-3p, hsa-miR-6843-3p, hsa-miR-6848-3p, hsa-miR-6867-5p, hsa-miR-6869-5p, hsa-miR-6889-3p,
hsa-miR-6894-3p, hsa-miR-7151-3p, hsa-miR-764, hsa-miR-7856-5p, hsa-miR-7977
